Organism: Saccharomyces cerevisiae S288C
Source: Alliance of Genome Resources disease annotations
Evidence codes: IEA electronic annotation; ISS sequence or structural similarity

Associated genes (3):
- AAC1 (ADP/ATP carrier protein AAC1): marker via orthology, IEA based on SLC25A4 (Hsa)
- AAC3 (ADP/ATP carrier protein AAC3): marker via orthology, IEA based on SLC25A4 (Hsa)
- PET9 (ADP/ATP carrier protein PET9): marker via orthology, IEA based on SLC25A4 (Hsa) | implicated, ISS based on SLC25A4 (Hsa) PMID:29688796

Disease: facioscapulohumeral muscular dystrophy
An autosomal dominant degenerative muscle disease characterized by slowly progressive weakness of the muscles of the face, upper-arm, and shoulder girdle. The onset of symptoms usually occurs in the first or second decade of life. Affected individuals usually present with impairment of upper extremity elevation. This tends to be followed by facial weakness, primarily involving the orbicularis oris and orbicularis oculi muscles. (Neuromuscul Disord 1997;7(1):55-62; Adams et al., Principles of Neurology, 6th ed, p1420)
Identifier: DOID:11727
Synonyms: facioscapulohumeral atrophies; facioscapulohumeral atrophy; Facio-Scapulo-Humeral Dystrophy; facioscapulohumeral muscular dystrophies; Facioscapulohumeral Type Progressive Muscular Dystrophy; Facioscapuloperoneal Muscular Dystrophy
Parent terms: is a muscular dystrophy
